GO term: (S)-3-amino-2-methylpropionate:2-oxoglutarate transaminase activity
Species: Xenopus tropicalis
Database: Gene Ontology annotations
Description: Catalysis of the reaction: (S)-3-amino-2-methylpropanoate + 2-oxoglutarate = 2-methyl-3-oxopropanoate + L-glutamate.
Identifier: GO:0047298
Synonyms: (S)-3-amino-2-methylpropionate aminotransferase activity; (S)-3-amino-2-methylpropionate transaminase activity
Parent terms: is a transaminase activity
Aspect: molecular function
Evidence codes: IEA electronic annotation

Genes annotated directly (1):
- abat (4-aminobutyrate aminotransferase): enables, IEA
